Chronic Hepatitis B
Mus musculus, Rat Genome Database disease ontology annotations

INFLAMMATION of the LIVER in humans caused by HEPATITIS B VIRUS lasting six months or more. It is primarily transmitted by parenteral exposure, such as transfusion of contaminated blood or blood products, but can also be transmitted via sexual or intimate personal contact.

Identifier: DOID:9008163
Parent terms: is a hepatitis B; is a Chronic Hepatitis
Evidence codes: IDA direct assay; IMP mutant phenotype; ISO sequence orthology

Genes annotated directly (64):
- Adar (adenosine deaminase, RNA-specific): treatment, ISO PMID:24351124
- Apoa1 (apolipoprotein A-I): ISO PMID:21726101; ISO PMID:25115832; ISO PMID:27015844
- Apoe (apolipoprotein E): susceptibility, ISO PMID:20961200
- Birc3 (baculoviral IAP repeat-containing 3): ameliorates, IMP PMID:25902529
- C2 (complement C2): susceptibility, ISO PMID:22610944
- Ccl2 (C-C motif chemokine ligand 2): ISO PMID:26281331
- Ccl5 (C-C motif chemokine ligand 5): severity, ISO PMID:17711627
- Ccn2 (cellular communication network factor 2): ISO from CTD PMID:17657819
- Cd163 (CD163 antigen): ISO PMID:26339412
- Cd1d1 (CD1d1 antigen): ISO PMID:29643189
- Cd274 (CD274 antigen): ISO PMID:26266813 | treatment, IMP PMID:20460044
- Cemip2 (cell migration inducing hyaluronidase 2): susceptibility, ISO PMID:22610944
- Ctla4 (cytotoxic T-lymphocyte-associated protein 4): susceptibility, ISO PMID:16489681
- Cxcl10 (C-X-C motif chemokine ligand 10): ISO PMID:18234638 | treatment, ISO PMID:30660173
- Cxcl15 (C-X-C motif chemokine ligand 15): ISO PMID:23890815 | severity, ISO PMID:26265888
- Eif2ak3 (eukaryotic translation initiation factor 2 alpha kinase 3): ISO PMID:26234401
- Foxp3 (forkhead box P3): ISO PMID:18673437; ISO PMID:21489307
- Gpt (glutamic pyruvic transaminase, soluble): disease progression, ISO PMID:28007350 | treatment, ISO PMID:29279233
- H2-Aa (histocompatibility 2, class II antigen A, alpha): disease progression, ISO PMID:16883532 | susceptibility, ISO PMID:14562382; ISO PMID:22807686; ISO PMID:30168489 | treatment, ISO PMID:15237447; ISO PMID:27386643
- H2-Ab1 (histocompatibility 2, class II antigen A, beta 1): ISO PMID:16893387; ISO PMID:29287219 | treatment, ISO PMID:16237774
- H2-Eb1 (histocompatibility 2, class II antigen E beta): disease progression, ISO PMID:16883532 | susceptibility, ISO PMID:16237774
- H2-Pa (histocompatibility 2, P region alpha locus): ISO from CTD PMID:19349983; ISO PMID:30267609 | disease progression, ISO PMID:28275747 | susceptibility, ISO PMID:30267609 | treatment, ISO PMID:29300980
- Hp (haptoglobin): ISO from CTD PMID:16597321
- Ido1 (indoleamine 2,3-dioxygenase 1): ISO PMID:28465467
- Ifna2 (interferon alpha 2): ISO from CTD PMID:12802750 | susceptibility, ISO PMID:22610944
- Ifng (interferon gamma): ISO PMID:26684441; ISO PMID:28465467
- Il12a (interleukin 12a): ISO PMID:26062743
- Il12b (interleukin 12b): susceptibility, ISO PMID:25469587
- Il18 (interleukin 18): disease progression, ISO PMID:27470888
- Il1rl1 (interleukin 1 receptor-like 1): ISO PMID:28381383 | severity, ISO PMID:27180842
- Il2 (interleukin 2): susceptibility, ISO PMID:19105930
- Il21 (interleukin 21): exacerbates, ISO PMID:25243706; ISO PMID:28500636 | susceptibility, ISO PMID:23354321 | treatment, IDA PMID:30260401; IMP PMID:31281514; IMP PMID:32373234; 2 more
- Il33 (interleukin 33): severity, ISO PMID:27180842 | treatment, IDA PMID:25714983
- Il4 (interleukin 4): disease progression, ISO PMID:26281177 | treatment, ISO PMID:21331994
- Itih4 (inter alpha-trypsin inhibitor, heavy chain 4): ISO PMID:24836184
- Jak1 (Janus kinase 1): disease progression, ISO PMID:22901011
- Keap1 (kelch-like ECH-associated protein 1): ISO PMID:22459801
- Klrc1 (killer cell lectin-like receptor subfamily C, member 1): severity, ISO PMID:28328926
- Klrk1 (killer cell lectin-like receptor subfamily K, member 1): susceptibility, ISO PMID:20648603
- Krt18 (keratin 18): disease progression, ISO PMID:20334631 | severity, ISO PMID:28579343
- Lepr (leptin receptor): ISO PMID:17060687
- Mbl2 (mannose-binding lectin (protein C) 2): severity, ISO PMID:27824315
- Mir146 (microRNA 146): ISO PMID:23698745
- Mir155 (microRNA 155): ISO PMID:30735455
- Mpl (Mpl proto-oncogene, thrombopoietin receptor): ISO PMID:28871230
- Ncr1 (natural cytotoxicity triggering receptor 1): ISO PMID:29625837 | disease progression, ISO PMID:26291078 | severity, ISO PMID:28328926
- Nfkbia (nuclear factor of kappa light polypeptide gene enhancer in B cells inhibitor, alpha): disease progression, ISO PMID:29093318
- Pdcd1 (programmed cell death 1): ISO PMID:20700634; ISO PMID:28983583 | disease progression, ISO PMID:30016557
- Ppp1r15a (protein phosphatase 1, regulatory subunit 15A): ISO PMID:26234401
- Prdm1 (PR domain containing 1, with ZNF domain): disease progression, ISO PMID:31100710
- Stat2 (signal transducer and activator of transcription 2): ISO PMID:30842274
- Stat4 (signal transducer and activator of transcription 4): susceptibility, ISO PMID:25829184
- Sting1 (stimulator of interferon response cGAMP interactor 1): susceptibility, ISO PMID:30593207
- Tap1 (transporter 1, ATP-binding cassette, sub-family B (MDR/TAP)): ISO PMID:21843574
- Tert (telomerase reverse transcriptase): susceptibility, ISO PMID:29507683
- Tgfb1 (transforming growth factor, beta 1): ISO PMID:28700046
- Tlr2 (toll-like receptor 2): ISO PMID:28414577 | disease progression, ISO PMID:25337250 | treatment, ISO PMID:25771704
- Tlr3 (toll-like receptor 3): susceptibility, ISO PMID:23076446; ISO PMID:26024592
- Tlr4 (toll-like receptor 4): ISO PMID:28414577
- Tlr9 (toll-like receptor 9): ISO PMID:18215354; ISO PMID:24622882; ISO PMID:27126946 | severity, ISO PMID:19513613; ISO PMID:30453064
- Tnfaip3 (tumor necrosis factor, alpha-induced protein 3): susceptibility, ISO PMID:28784141
- Tnfsf13b (tumor necrosis factor (ligand) superfamily, member 13b): treatment, ISO PMID:30660173
- Ube2l3 (ubiquitin-conjugating enzyme E2L 3): ISO from CTD PMID:24162738
- Zfhx3 (zinc finger homeobox 3): ISO PMID:20534899

Shown not to apply (3):
- Pdcd1 : no association, ISO PMID:25736598
- Tgfb1 : no association, ISO PMID:28700046
- H2-Ab1 : no association, ISO PMID:28267888
